Gene set: rRNA modification
Species: Homo sapiens
Database: Harmonizome dataset GO Biological Process Annotations 2023
Description: The covalent alteration of one or more nucleotides within an rRNA molecule to produce an rRNA molecule with a sequence that differs from that coded genetically. (Gene Ontology, GO_0000154)
Link: http://amigo.geneontology.org/amigo/term/GO_0000154
Set type: biological process
Association: gene-biological process associations from curated gene annotations
Measurement: association by literature curation

Genes (18):
DIMT1, DKC1, FBL, FBLL1, FTSJ3, METTL5, MRM1, MRM2, NAT10, NHP2, NOP10, NSUN3, NSUN4, TFB1M, TFB2M, TRMT112, TSR3, ZCCHC4
